# Itgb4

Organism: Mus musculus
Source: miEAA, miRTarBase mature

microRNAs (3):
mmu-miR-129-5p mmu-miR-409-5p mmu-miR-5098
